# acetoacetate-CoA ligase activity

Organism: Pseudomonas aeruginosa PAO1
Source: Gene Ontology annotations
Aspect: molecular function
Evidence codes: IBA biological aspect of ancestor; IEA electronic annotation

Catalysis of the reaction: acetoacetate + ATP + CoA = acetoacetyl-CoA + AMP + diphosphate + H+.

Genes annotated directly (1):
- PA1997 (acetoacetyl-CoA synthetase): enables, IEA; IBA

Identifier: GO:0030729
Synonyms: acetoacetyl-CoA synthetase activity
Parent terms: is a CoA-ligase activity
